Microglial cell, Undefined
Mus musculus, CellMarker 2.0

Cell Ontology: CL:0000129
Papers: Rapid generation of somatic mouse mosaics with locus-specific, stably-integrated transgenic elements. Cell 2019 (PMID 31539496) | Alcohol shifts gut microbial networks and ameliorates a murine model of neuroinflammation in a sex-specific pattern. Proceedings of the National Academy of Sciences of the United States of America 2019 (PMID 31792189) | Cross-Species Single-Cell Analysis Reveals Divergence of the Primate Microglia Program. Cell 2019 (PMID 31835035) | Network analysis of transcriptomic diversity amongst resident tissue macrophages and dendritic cells in the mouse mononuclear phagocyte system. PLoS biology 2020 (PMID 33031383)
Tissue: Undefined
Condition: normal

Marker genes (10):
- Cd74 (CD74 antigen (invariant polypeptide of major histocompatibility complex, class II antigen-associated)): experiment (PMID 31539496)
- Csf1r (colony stimulating factor 1 receptor): experiment (PMID 31539496)
- Cx3cr1 (C-X3-C motif chemokine receptor 1): experiment (PMID 33031383)
- Fcgr1 (Fc receptor, IgG, high affinity I): reported as CD64; experiment (PMID 33031383)
- Iba1 (induction of brown adipocytes 1): experiment (PMID 31792189); review (PMID 31835035)
- Itgam (integrin alpha M): experiment (PMID 33031383)
- MHCII: experiment (PMID 33031383)
- P2ry12 (purinergic receptor P2Y, G-protein coupled 12): experiment (PMID 33031383)
- Tmem119 (transmembrane protein 119): experiment (PMID 33031383)
- Tyrobp (TYRO protein tyrosine kinase binding protein): experiment (PMID 31539496)
